Organism: Mus musculus
Source: miEAA, miRTarBase mature

microRNAs (2):
mmu-miR-19b-3p, mmu-miR-301b-3p

microRNA set: Suv420h1
